# LHX3 (LIM homeobox 3)

Organism: Homo sapiens
Source: ChEA3 tissue library, brain
Content: genes co-expressed with the factor in samples of this tissue

Co-expressed genes (300):
KIF26A, CACNA1H, IGLON5, VSX2, SLC5A7, NGFR, CELSR3, CELF3, P2RX3, RP11-274B18.3, LHX4, MNX1, NKX1-1, ZMIZ1, SOX14, TMEM132E, L1CAM, ONECUT2, FIGNL2, CRMP1, NXPH4, ISL2, RBP1, PCBP4, AC009336.19,
PLPPR3, INA, TUBB3, HOXD3, HOXB8, EFNA2, NELL1, SEMA3C, DUSP8, NKX6-1, GPC2, ISLR2, APC2, HOXB9, RAI1, RXFP3, PLXNA1, CHAT, FADS2, ALDH1A2, HOXB3, NEFM, CNTFR, SREBF2, KDM6B,
DPYSL5, PTPRS, SHC2, UBA1, SLIT3, HOXC4, DPYSL4, TMEM132A, DLL4, MICAL1, RXRG, AL034550.1, PTPRH, DRD2, GPR45, NKX6-3, PHOX2B, NCAM1, RTL1, LA16C-349E11.1, CAMSAP3, CACNG4, VANGL2, BAG6, SBK1,
FASN, H1-0, HTR3A, ATXN2L, HOXB5, CBFA2T3, PLXNA3, HOXB6, MAGED4, WDR86, DCHS1, ECEL1, ONECUT3, NEFL, RP11-497K15.1, NES, GFRA1, ACLY, GLRA2, STMN2, SLC24A3, KRTAP5-2, CHD4, MYT1, SEMA6C,
GPSM1, GMIP, HOXA5, PRRC2B, TUBB2B, XKR7, KIF21B, EBF3, CTD-2575K13.6, DCX, RP11-401F2.2, CYP26B1, FNDC5, AC138035.3, CDH24, DPYSL3, RNF44, ATP5MC1P1, PRYP6, DUSP4, ZSWIM5, PBX1, DBN1, LSS, MAGED4B,
MAST2, CTD-2555K7.3, FSCN1, MEIS3, HOXC5, ROBO1, CARMIL3, CRABP1, SKAP2, RP11-712L6.8, SMPD3, AGRN, TTYH3, SHOX2, TMEFF1, HCN4, PRRC2A, MAP6, ADAMTS7, SF3A2, RPRM, CTD-2537L20.1, DOT1L, TLCD3B, LDB1,
ARHGAP33, FRMPD3, FBXL19, GDAP1L1, HOXA4, EEF2, MAFA, MATCAP1, PBX3, BASP1, NLGN2, SLC44A5, SCRT2, TBC1D3K, ASIC4, BACH2, MVD, MEGF6, GRAMD1A, MAZ, NSG1, GREB1, TRIM67, HOXA1, CARM1,
CNOT12, RARA, OBSCN, GPRIN1, NUTM2F, C1QL4, KIDINS220, CELSR2, ARHGAP36, CRACD, STMN4, MIDN, STRN4, GSE1, DCC, TSSK5P, ADAMTS10, NCKAP5L, ELAVL2, GPR173, EVL, AC255093.1, MAPK8, SLIT2, RP11-66N11.6,
SLC18A3, ZSWIM4, PHF21B, SRRM2, AKAP8L, POLR2A, SPANXN3, CBARP, ZNF703, MARCKSL1, CNR1, TRIM28, AFAP1, NACAD, RHBDL3, ACSL4, DNAJB5, VGF, GNAT3, CIC, KCNH2, EPB41, BAHCC1, VSX1, MMP15,
ARID1A, NEO1, RP11-365F18.6, DCAF15, SMARCA4, FAM171A2, MTCYBP2, CNTN2, MANEAL, SLC25A47, OR9P1P, ISL1, SH2D3C, GRIN2D, FAR2P1, NTN3, SLIT1, PPP1R18, MEIS2, MAGEB16, ACHE, SRCAP, IRX1, RGMB, GAB2,
PBX2, ONECUT1, SPSB4, SNX18, HOXB1, NOVA2, WDR6, AFDN, SSBP3, DLC1, TUBB, PTPRU, HIGD2B, ZNF316, NREP, DTX1, PRR36, ALG1L13P, CSNK1E, ZFTA, GNAS, RP11-1042B17.1, RP11-864N7.1, RPS6KL1, GAL3ST2,
SARM1, TRAF4, GTF2I, XPR1, ILF3, HDAC6, MEIS1, VAT1, RERE, B4GALNT4, VAV2, ATCAY, ANO8, CYTH2, TSHZ3, HOXD4, CDK16, SQLE, PLCG1, PCDHGB6, MAML3, SDK1, ALPK3, SEC16A, RUSC1
